Organism: Caenorhabditis elegans
Source: WormBase development annotations

Genes expressed at this stage: WBPaper00040986 (98):
alr-1, ama-1, attf-2, attf-4, B0310.2, C25D7.10, C50F7.5, cdc-5L, ceh-16, ceh-21, ceh-32, ceh-36, ceh-41, ceh-43, ceh-6, cep-1, cnd-1, dhhc-10, die-1, dmd-4, dpl-1, dpy-31, dsl-1, eef-1A.1, egl-27,
egl-5, elt-1, elt-2, elt-6, eor-1, F16B12.6, F21D5.9, fkh-4, gadr-1, ges-1, glp-1, hlh-1, hlh-16, hlh-26, hlh-3, hmg-1.2, hnd-1, isw-1, lgmn-1, lin-1, lin-11, lin-13, lin-26, lin-32, lin-39,
lir-2, lsy-27, mab-5, madf-10, mel-28, mep-1, mir-57, mnm-2, moe-3, myrf-2, nfyb-1, nhr-171, nhr-2, nhr-23, nhr-25, nhr-49, nhr-67, nhr-68, nhr-69, nhr-79, nob-1, pal-1, pax-3, pbrm-1, pgp-2,
pgp-3, pha-4, pros-1, R144.3, rad-54.L2, rbm-26, saeg-2, sdz-28, sdz-38, sma-9, sup-37, swsn-7, T22C8.3, tbx-11, tbx-35, tbx-8, tbx-9, tlp-1, tps-2, unc-130, vab-7, zip-8, zip-9

Life stage: 244 min post first-cleavage Ce
The time period encompassing the 244th minute post first cleavage at 20 Centigrade with respect to Sulston's lineage tree.
Identifier: WBls:0000355
Parent terms: is a occurrent; is a C. elegans life stage occurring during gastrulation; part of gastrulating embryo Ce
